# limk1

Organism: Homo sapiens
Source: Harmonizome dataset GeneRIF Biological Term Annotations
Set type: biological term
Association: gene-biological term associations from literature-supported statements describing functions of genes
Measurement: association by literature curation

LIM domain kinase 1. There are approximately 40 known eukaryotic LIM proteins, so named for the LIM domains they contain. LIM domains are highly conserved cysteine-rich structures containing 2 zinc fingers. Although zinc fingers usually function by binding to DNA or RNA, the LIM motif probably mediates protein-protein interactions. LIM kinase-1 and LIM kinase-2 belong to a small subfamily with a unique combination of 2 N-terminal LIM motifs and a C-terminal protein kinase domain. LIMK1 is a serine/threonine kinase that regulates actin polymerization via phosphorylation and inactivation of the actin binding factor cofilin. This protein is ubiquitously expressed during development and plays a role in many cellular processes associated with cytoskeletal structure. This protein also stimulates axon growth and may play a role in brain development. LIMK1 hemizygosity is implicated in the impaired visuospatial constructive cognition of Williams syndrome. Alternative splicing results in multiple transcript variants encoding distinct isoforms.[provided by RefSeq, Feb 2011] (NCBI Entrez Gene Database, 3984)

Genes (23):
- AURKA (aurora kinase A)
- BDNF (brain derived neurotrophic factor)
- CAMK2D (calcium/calmodulin dependent protein kinase II delta)
- CDKN1C (cyclin dependent kinase inhibitor 1C)
- CFL1 (cofilin 1)
- DGCR6L (DiGeorge syndrome critical region gene 6 like)
- ELN (elastin)
- EZH2 (enhancer of zeste 2 polycomb repressive complex 2 subunit)
- F2 (coagulation factor II, thrombin)
- LATS1 (large tumor suppressor kinase 1)
- LIMK1 (LIM domain kinase 1)
- LIMK2 (LIM domain kinase 2)
- MIR20A (microRNA 20a)
- NTRK2 (neurotrophic receptor tyrosine kinase 2)
- PAK4 (p21 (RAC1) activated kinase 4)
- PPP3CA (protein phosphatase 3 catalytic subunit alpha)
- PRKN (parkin RBR E3 ubiquitin protein ligase)
- RAC1 (Rac family small GTPase 1)
- RELA (RELA proto-oncogene, NF-kB subunit)
- RNF6 (ring finger protein 6)
- ROCK1 (Rho associated coiled-coil containing protein kinase 1)
- SSH1 (slingshot protein phosphatase 1)
- TPPP (tubulin polymerization promoting protein)
